microRNA set: ANTXR1
Species: Homo sapiens
Database: miEAA, miRTarBase mature

microRNAs (21):
- hsa-miR-4733-3p
- hsa-miR-2276-5p
- hsa-miR-412-3p
- hsa-miR-6852-3p
- hsa-miR-4757-5p
- hsa-miR-6878-3p
- hsa-miR-197-3p
- hsa-miR-155-5p
- hsa-let-7b-5p
- hsa-miR-6754-3p
- hsa-miR-6749-3p
- hsa-miR-4469
- hsa-miR-877-3p
- hsa-miR-6837-3p
- hsa-miR-6753-5p
- hsa-miR-6515-3p
- hsa-miR-1226-3p
- hsa-miR-6744-3p
- hsa-miR-642a-5p
- hsa-miR-3909
- hsa-miR-6892-3p
